Mon1-ccz1 complex (MCC)
Drosophila melanogaster, FlyBase gene groups

Identifier: FBgg0000153
Parent terms: subgroup of Rab guanine nucleotide exchange factor complexes (RABGEF-C)

Members (3):
- Ccz1 (Caffeine, calcium, zinc sensitivity 1)
- Bulli (bulli)
- Mon1 (Monensin sensitivity 1)
